heme catabolic process
Gallus gallus, Gene Ontology annotations

The chemical reactions and pathways resulting in the breakdown of heme, any compound of iron complexed in a porphyrin (tetrapyrrole) ring.

Identifier: GO:0042167
Synonyms: haem catabolic process; haem catabolism; heme breakdown; heme catabolism; heme degradation
Parent terms: is a porphyrin-containing compound catabolic process; is a heme metabolic process; is a pigment catabolic process
Aspect: biological process
Evidence codes: IBA biological aspect of ancestor; IEA electronic annotation

Genes annotated directly (2):
- HMOX1 (heme oxygenase 1): involved in, IBA; IEA
- BLVRA (biliverdin reductase A): involved in, IEA
